Organism: Homo sapiens
Source: Harmonizome dataset DisGeNET Gene-Disease Associations
Set type: disease
Association: gene-disease associations curated from genetic association studies
Measurement: genetic association by data aggregation from genome-wide association and other genetic association studies

Genes (7):
COL4A3, NPHS2, RAPGEF5, LAMB2, NPHS1, TNS2, LAMA2

Gene list: Pierson Syndrome
Link: https://www.disgenet.org/browser/0/1/0/C1836876
